UACC-812
Homo sapiens, Harmonizome dataset Sanger Dependency Map Cancer Cell Line Proteomics

cell line derived from Breast Carcinoma Tumour (Cell Model Passports, SIDM01187)

Link: https://cellmodelpassports.sanger.ac.uk/passports/SIDM01187
Set type: cell line
Association: gene-cell line associations by differential expression of genes across cell lines
Measurement: protein expression by mass spectrometry

Higher abundance (98):
ACOX1, ADAM15, ADAR, ADIRF, AHCY, ALDOB, AP1B1, APLF, ARHGAP8, ARL8A, ARSA, BAZ1A, CAMLG, CAND1, CAST, CAVIN2, CHID1, CISD3, CLINT1, CLN5, CLTB, CRABP2, CSTF1, CTSD, CTSZ,
CYB5R1, DCAF7, DDHD2, DDT, DHRS13, DHRS7B, DNAJC3, ECHDC3, ELAC2, ENSA, ERBB2, EVPL, FDPS, FILIP1, FLAD1, FUCA2, GAN, GCLC, GCSH, GGCT, GLTP, GM2A, GUSB, HAO2, HEBP2,
HMGB3, HRCT1, HSD17B4, IDH3A, IFT20, LASP1, LMAN2, LOC105369582, MIEN1, MUC1, MYO18A, NANS, NDRG3, NHERF1, NME7, NPEPL1, PCOLCE, PDIA6, PIP4K2B, POU6F2, PPCS, PPIB, PPP1R3D, PPT1, S100A7,
S100A8, S100A9, SAMHD1, SAR1B, SEC22B, SKP1, SLC35F6, SLC5A6, SMARCAD1, SNAP29, SNCG, SRC, SRCIN1, STAB1, STS, SYNGR2, TDRKH, TMCO1, TMED5, UCHL3, VAPB, VPS45, VPS52

Lower abundance (99):
- ARID1A (AT-rich interaction domain 1A)
- ATAD3A (ATPase family AAA domain containing 3A)
- AURKB (aurora kinase B)
- CASP2 (caspase 2)
- CBL (Cbl proto-oncogene)
- CBX8 (chromobox 8)
- CCDC59 (coiled-coil domain containing 59)
- CDCA2 (cell division cycle associated 2)
- CEP295NL (CEP295 N-terminal like)
- CIT (citron rho-interacting serine/threonine kinase)
- COMMD8 (COMM domain containing 8)
- CPPED1 (calcineurin like phosphoesterase domain containing 1)
- CTDSPL2 (CTD small phosphatase like 2)
- DBN1 (drebrin 1)
- DDX10 (DEAD-box helicase 10)
- DOCK9 (dedicator of cytokinesis 9)
- DRD2 (dopamine receptor D2)
- DSN1 (DSN1 component of MIS12 kinetochore complex)
- ECHDC1 (ethylmalonyl-CoA decarboxylase 1)
- ECSIT (ECSIT signaling integrator)
- EED (embryonic ectoderm development)
- ENTPD1 (ectonucleoside triphosphate diphosphohydrolase 1)
- ERC1 (ELKS/RAB6-interacting/CAST family member 1)
- EXOSC2 (exosome component 2)
- EXOSC8 (exosome component 8)
- GLE1 (GLE1 RNA export mediator)
- GNAO1 (G protein subunit alpha o1)
- GPR45 (G protein-coupled receptor 45)
- GTF3C5 (general transcription factor IIIC subunit 5)
- IGF2BP3 (insulin like growth factor 2 mRNA binding protein 3)
- IMP4 (IMP U3 small nucleolar ribonucleoprotein 4)
- INVS (inversin)
- KATNB1 (katanin regulatory subunit B1)
- KCMF1 (potassium channel modulatory factor 1)
- KLF5 (KLF transcription factor 5)
- KRT6C (keratin 6C)
- LAMB1 (laminin subunit beta 1)
- LDHB (lactate dehydrogenase B)
- MAP1B (microtubule associated protein 1B)
- MCM3AP (minichromosome maintenance complex component 3 associated protein)
- MDC1 (mediator of DNA damage checkpoint 1)
- MED17 (mediator complex subunit 17)
- METTL5 (methyltransferase 5, N6-adenosine)
- MNAT1 (MNAT1 component of CDK activating kinase)
- MOSPD2 (motile sperm domain containing 2)
- MPO (myeloperoxidase)
- MTA2 (metastasis associated 1 family member 2)
- MTO1 (mitochondrial tRNA translation optimization 1)
- NAF1 (nuclear assembly factor 1 ribonucleoprotein)
- NCAPD3 (non-SMC condensin II complex subunit D3)
- NCDN (neurochondrin)
- NDUFB2 (NADH:ubiquinone oxidoreductase subunit B2)
- NEDE (nephropathy, progressive, with deafness)
- NELFE (negative elongation factor complex member E)
- NOP16 (NOP16 nucleolar protein)
- NTHL1 (nth like DNA glycosylase 1)
- NUP188 (nucleoporin 188)
- NUP205 (nucleoporin 205)
- NUP93 (nucleoporin 93)
- PAG1 (phosphoprotein membrane anchor with glycosphingolipid microdomains 1)
- PARD3B (par-3 family cell polarity regulator beta)
- PCNT (pericentrin)
- PDK1 (pyruvate dehydrogenase kinase 1)
- PLCB4 (phospholipase C beta 4)
- PNISR (PNN interacting serine and arginine rich protein)
- POGZ (pogo transposable element derived with ZNF domain)
- PPP1R18 (protein phosphatase 1 regulatory subunit 18)
- PREPL (prolyl endopeptidase like)
- PRR12 (proline rich 12)
- RABGAP1L (RAB GTPase activating protein 1 like)
- RBPJ (recombination signal binding protein for immunoglobulin kappa J region)
- RIF1 (replication timing regulatory factor 1)
- RNF11 (ring finger protein 11)
- RRN3 (RNA polymerase I transcription factor RRN3)
- SAP130 (Sin3A associated protein 130)
- SFSWAP (splicing factor SWAP)
- SIX1 (SIX homeobox 1)
- SLC4A7 (solute carrier family 4 member 7)
- SLC7A1 (solute carrier family 7 member 1)
- SMARCB1 (SWI/SNF related BAF chromatin remodeling complex subunit B1)
- SMARCC1 (SWI/SNF related BAF chromatin remodeling complex subunit C1)
- SMARCD2 (SWI/SNF related BAF chromatin remodeling complex subunit D2)
- SMC3 (structural maintenance of chromosomes 3)
- SNX22 (sorting nexin 22)
- SOAT1 (sterol O-acyltransferase 1)
- STK39 (serine/threonine kinase 39)
- SUN2 (Sad1 and UNC84 domain containing 2)
- TAF13 (TATA-box binding protein associated factor 13)
- TMEM9 (transmembrane protein 9)
- TPX2 (TPX2 microtubule nucleation factor)
- TRIP6 (thyroid hormone receptor interactor 6)
- TRNT1 (tRNA nucleotidyl transferase 1)
- TTTY16 (testis expressed transcript, Y-linked 16)
- UBFD1 (ubiquitin family domain containing 1)
- UHRF2 (ubiquitin like with PHD and ring finger domains 2)
- VCPIP1 (valosin containing protein interacting protein 1)
- VEZF1 (vascular endothelial zinc finger 1)
- VIS1 (viral integration site 1)
- WDR70 (WD repeat domain 70)
